# PMC9538974-JCB 202111137 TableS3.xlsx-AD16 EX527 Up Genes GO BP-Unnamed 56

Organism: Homo sapiens
Source: Enrichr library Rummagene signatures
Set type: gene sets mined from supplementary tables of open-access papers
Resource: https://rummagene.com/

Labelled up (18):
BCL2L1 BCR CA2 CRYAB DUSP15 GLG1 HMGB2 LAMA1 MAP1B MET MYH9 NCK2 PLXNA3 PLXNA4 SDC4 SLC27A1 SLC3A2 VAV3

Study: PMC9538974
